Gene class: Tissue expression cluster 33: Thyroid gland - Tissue development
Species: Homo sapiens
Database: Human Protein Atlas

Genes (51):
- ADGRG1 (adhesion G protein-coupled receptor G1)
- AFAP1L2 (actin filament associated protein 1 like 2)
- BMP7 (bone morphogenetic protein 7)
- BMP8A (bone morphogenetic protein 8a)
- C16orf89 (chromosome 16 open reading frame 89)
- CALCB (calcitonin related polypeptide beta)
- CMTM4 (CKLF like MARVEL transmembrane domain containing 4)
- COL23A1 (collagen type XXIII alpha 1 chain)
- CRYGN (crystallin gamma N)
- DIO2 (iodothyronine deiodinase 2)
- DMRT2 (doublesex and mab-3 related transcription factor 2)
- ENSG00000289027
- FAM120AOS (family with sequence similarity 120 member A opposite strand)
- FAM167A (family with sequence similarity 167 member A)
- FNBP1L (formin binding protein 1 like)
- FOXE1 (forkhead box E1)
- FRAS1 (Fraser extracellular matrix complex subunit 1)
- GFRA4 (GDNF family receptor alpha 4)
- HIRA (histone cell cycle regulator)
- ID4 (inhibitor of DNA binding 4)
- ILDR1 (immunoglobulin like domain containing receptor 1)
- IYD (iodotyrosine deiodinase)
- KCNJ16 (potassium inwardly rectifying channel subfamily J member 16)
- KLHL14 (kelch like family member 14)
- MPPED2 (metallophosphoesterase domain containing 2)
- NKX2-1 (NK2 homeobox 1)
- PAX8 (paired box 8)
- PDE8B (phosphodiesterase 8B)
- PKHD1L1 (PKHD1 like 1)
- PLA2R1 (phospholipase A2 receptor 1)
- PRRG2 (proline rich and Gla domain 2)
- RGL3 (ral guanine nucleotide dissociation stimulator like 3)
- RIOX2 (ribosomal oxygenase 2)
- SHISA2 (shisa family member 2)
- SLC26A4 (solute carrier family 26 member 4)
- SLC26A7 (solute carrier family 26 member 7)
- SLC5A8 (solute carrier family 5 member 8)
- SPRING1 (SREBF pathway regulator in golgi 1)
- SRSF8 (serine and arginine rich splicing factor 8)
- TBL1Y (transducin beta like 1 Y-linked)
- TG (thyroglobulin)
- TLE6 (TLE family member 6, subcortical maternal complex member)
- TMEM267 (transmembrane protein 267)
- TPO (thyroid peroxidase)
- TRIM68 (tripartite motif containing 68)
- TSHR (thyroid stimulating hormone receptor)
- ZMYND11 (zinc finger MYND-type containing 11)
- ZNF114 (zinc finger protein 114)
- ZNF486 (zinc finger protein 486)
- ZNF564 (zinc finger protein 564)
- ZNF804B (zinc finger protein 804B)
